microRNA set: SNX2
Species: Homo sapiens
Database: miEAA, NPInter precursor

microRNAs (3):
hsa-mir-6766, hsa-mir-30c-1, hsa-mir-181d
